monoamine transport (GO:0015844)
Drosophila melanogaster, FlyEnrichr library GO Biological Process GeneRIF Predicted zscore

Set type: genes predicted for the term from their co-expression with genes already linked to it

Genes (122):
Nep3, Sema2b, Actbeta, Hs3st-B, cpx, Trhn, Atpalpha, twz, CadN, slgA, CaMKII, Hs3st-A, ewg, nwk, Cirl, Lrp4, AGO1, ey, Pur-alpha, Aplip1, Ten-a, Plc21C, hbs, Sp1, Csp,
fd59A, gogo, chn, dally, shi, Syt4, esn, miple1, Snap25, EndoA, 5-HT2B, cmpy, unc79, Sh, SoxN, 2mit, stan, futsch, Toll-7, Rbfox1, TkR86C, Nlg2, H15, qvr, alphaSnap,
Dap160, jeb, stmA, wit, side, tutl, Ace, dac, Lar, toy, Syt1, heph, pan, lbl, Appl, Tace, Dll, Cow, Rab3, elav, Oamb, Schip1, Rbp, DopEcR, fred,
Galphao, Cadps, comt, unc-13, beat-Ia, B-H1, Sema1a, brp, Dab, Alk, Ggamma1, repo, TkR99D, Fife, Zyx, Sik2, ths, CASK, Dscam2, Syn, Nrx-1, PlexB, Ddc, TBPH, 5-HT1A,
mGluR, tow, unc-104, RabX4, Octalpha2R, tnc, nSyb, Nrx-IV, lap, emc, wnd, Sidpn, lov, sns, Dop1R1, fwe, DAT, Shal, Nf1, Tbh, rg, robo3
